H2BC19P (Homo sapiens): relations recorded in curated interaction databases

H2BC19P interacts with FANCD2 (BioGRID) [PMID 31180492]; MCM5 (BioGRID) [PMID 25963833]; NR3C1 (BioGRID) [PMID 31182584].